# peripheral nerve

Organism: Rattus norvegicus
Source: TISSUES (Jensen lab), knowledge channel; confidence from 1 to 5
Aspect: BrendaTissueOBO

The peripheral nerves include the 12 cranial nerves, the spinal nerves and roots, and what are called the autonomic nerves that are concerned specifically with the regulation of the heart muscle, the muscles in blood vessel walls, and glands.

Genes annotated directly (1):
- Avil (advillin): confidence 4, UniProtKB-RC

Identifier: BTO:0001027
Parent terms: part of peripheral nervous system
